NONHSAG011129
Homo sapiens, miEAA, NPInter mature

microRNAs (20):
hsa-miR-10a-3p hsa-miR-10b-3p hsa-miR-125a-3p hsa-miR-125b-5p hsa-miR-140-3p hsa-miR-186-3p hsa-miR-200b-5p hsa-miR-200c-3p hsa-miR-216a-3p hsa-miR-296-3p hsa-miR-299-3p hsa-miR-340-5p hsa-miR-371a-3p hsa-miR-409-5p hsa-miR-429 hsa-miR-4319 hsa-miR-493-5p hsa-miR-499a-3p hsa-miR-7-2-3p hsa-miR-877-3p
